proton transmembrane transporter activity
Mus musculus, Gene Ontology annotations

Enables the transfer of a proton from one side of a membrane to the other.

Identifier: GO:0015078
Synonyms: hydrogen ion transmembrane transporter activity; proton transporter activity
Parent terms: is a monoatomic cation transmembrane transporter activity
Child terms with annotated genes: 3-sulfino-L-alanine: proton, glutamate antiporter activity (2); cytochrome-c oxidase activity (7); acetylcholine:proton antiporter activity (1); quinol-cytochrome-c reductase activity (4); NADH dehydrogenase (ubiquinone) activity (18); P-type proton-exporting transporter activity (8); proton-translocating NAD(P)+ transhydrogenase activity (1); proton channel activity (25); solute:proton symporter activity (22); monoamine:proton antiporter activity (4); polyamine:proton antiporter activity (1); azole:proton antiporter activity (2); proton-transporting ATPase activity, rotational mechanism (24); metal cation:proton antiporter activity (27); chloride:proton antiporter activity (2); L-glutamate:proton antiporter activity (2); glycine:proton antiporter activity (1); gamma-aminobutyric acid:proton antiporter activity (1); polyspecific organic cation:proton antiporter activity (2)
Aspect: molecular function
Evidence codes: IBA biological aspect of ancestor; IDA direct assay; IEA electronic annotation; IMP mutant phenotype; ISO sequence orthology; ISS sequence or structural similarity; NAS non-traceable author statement

Genes annotated directly (26):
- Ucp1 (uncoupling protein 1 (mitochondrial, proton carrier)): enables, IBA; IEA; ISO
- Atp6v1f (ATPase, H+ transporting, lysosomal V1 subunit F): contributes to, IDA PMID:12963731; ISO (part of insulin receptor recycling) PMID:12163484
- Slc25a27 (solute carrier family 25, member 27): enables, IEA; ISO
- Atp6v1c1 (ATPase, H+ transporting, lysosomal V1 subunit C1): contributes to, IDA PMID:12963731; ISO (part of insulin receptor recycling) PMID:12163484 | enables, IEA
- Atp6v0c (ATPase, H+ transporting, lysosomal V0 subunit C): contributes to, IDA PMID:12963731; ISO (part of insulin receptor recycling) PMID:12163484 | enables, IEA
- Atp6v1a (ATPase, H+ transporting, lysosomal V1 subunit A): contributes to, IDA PMID:12963731; ISO (part of insulin receptor recycling) PMID:12163484
- Atp6v0e (ATPase, H+ transporting, lysosomal V0 subunit E): contributes to, IDA PMID:12963731; ISO (part of insulin receptor recycling) PMID:12163484
- Slc11a2 (solute carrier family 11 (proton-coupled divalent metal ion transporters), member 2): enables, IDA PMID:15024413
- Slc25a5 (solute carrier family 25 (mitochondrial carrier, adenine nucleotide translocator), member 5): enables, IDA PMID:31341297
- Atp6v1g1 (ATPase, H+ transporting, lysosomal V1 subunit G1): contributes to, IDA PMID:12963731; ISO (part of insulin receptor recycling) PMID:12163484
- Slc5a4a (solute carrier family 5, member 4a): enables, IDA PMID:22301059; ISO; IEA
- Atp6v1h (ATPase, H+ transporting, lysosomal V1 subunit H): contributes to, IDA PMID:12963731; ISO (part of insulin receptor recycling) PMID:12163484
- Slc25a4 (solute carrier family 25 (mitochondrial carrier, adenine nucleotide translocator), member 4): enables, IDA PMID:31341297
- Atp6v0a2 (ATPase, H+ transporting, lysosomal V0 subunit A2): contributes to, IDA PMID:12963731; ISO (part of insulin receptor recycling) PMID:12163484
- Slc25a14 (solute carrier family 25 (mitochondrial carrier, brain), member 14): enables, ISS; IBA; ISO
- Ucp2 (uncoupling protein 2 (mitochondrial, proton carrier)): enables, ISS; IBA; IEA; ISO
- Atp6v0d1 (ATPase, H+ transporting, lysosomal V0 subunit D1): contributes to, IDA PMID:12963731; ISO (part of insulin receptor recycling) PMID:12163484
- Atp5f1d (ATP synthase F1 subunit delta): enables, ISO
- Atp6v1d (ATPase, H+ transporting, lysosomal V1 subunit D): contributes to, IDA PMID:12963731; ISO (part of insulin receptor recycling) PMID:12163484
- Slc36a1 (solute carrier family 36 (proton/amino acid symporter), member 1): enables, ISO; IEA
- Atp6v0b (ATPase, H+ transporting, lysosomal V0 subunit B): contributes to, IDA PMID:12963731; ISO (part of insulin receptor recycling) PMID:12163484 | enables, IEA
- Ucp3 (uncoupling protein 3 (mitochondrial, proton carrier)): enables, IDA PMID:29212043; IBA; IEA; ISO
- Slc4a11 (solute carrier family 4, sodium bicarbonate transporter-like, member 11): enables, ISS; IEA; ISO
- Slc25a11 (solute carrier family 25 (mitochondrial carrier oxoglutarate carrier), member 11): enables, IDA PMID:38577966
- Slc46a1 (solute carrier family 46, member 1): enables, IEA; ISO
- Atp6v1b1 (ATPase, H+ transporting, lysosomal V1 subunit B1): enables, IMP (occurs in collecting duct) PMID:16174750; IMP PMID:17898041

Genes annotated directly: enables, IEA (12):
- Atg5lrt (ATP synthase, H+ transporting, mitochondrial F0 complex, subunit G, retrotransposed)
- Atp5mc1 (ATP synthase membrane subunit c locus 1)
- Atp5mc2 (ATP synthase membrane subunit c locus 2)
- Atp5mc3 (ATP synthase membrane subunit c locus 3)
- Atp5me (ATP synthase membrane subunit e)
- Atp5mg (ATP synthase membrane subunit g)
- Atp5pb (ATP synthase peripheral stalk-membrane subunit b)
- Atp5pd (ATP synthase peripheral stalk subunit d)
- Atp5pf (ATP synthase peripheral stalk subunit F6)
- Atp6v1c2 (ATPase, H+ transporting, lysosomal V1 subunit C2)
- mt-Atp6 (ATP synthase 6, mitochondrial)
- mt-Atp8 (ATP synthase 8, mitochondrial)

Complexes and other annotated entities (1):
- Sodium:potassium-exchanging ATPase complex, FXYD2 variant: enables, NAS PMID:24688018

Further genes annotated to more specific terms (114):
- Sting1 (stimulator of interferon response cGAMP interactor 1)
- Slc25a18 (solute carrier family 25 (mitochondrial carrier), member 18)
- Slc45a2 (solute carrier family 45, member 2)
- Slc17a7 (solute carrier family 17 (sodium-dependent inorganic phosphate cotransporter), member 7)
- Slc30a5 (solute carrier family 30 (zinc transporter), member 5)
- Slc18a2 (solute carrier family 18 (vesicular monoamine), member 2)
- Slc15a4 (solute carrier family 15, member 4)
- Ndufs2 (NADH:ubiquinone oxidoreductase core subunit S2)
- Slc25a22 (solute carrier family 25 (mitochondrial carrier, glutamate), member 22)
- Slc9a7 (solute carrier family 9 (sodium/hydrogen exchanger), member 7)
- mt-Nd1 (NADH dehydrogenase 1, mitochondrial)
- Hvcn1 (hydrogen voltage-gated channel 1)
- Chp1 (calcineurin-like EF hand protein 1)
- Surf1 (surfeit gene 1)
- Slc18a1 (solute carrier family 18 (vesicular monoamine), member 1)
- mt-Cytb (cytochrome b, mitochondrial)
- Ndufs1 (NADH:ubiquinone oxidoreductase core subunit S1)
- Otop1 (otopetrin 1)
- Slc45a1 (solute carrier family 45, member 1)
- Slc25a12 (solute carrier family 25 (mitochondrial carrier, Aralar), member 12)
- Slc30a1 (solute carrier family 30 (zinc transporter), member 1)
- Atp12a (ATPase, H+/K+ transporting, nongastric, alpha polypeptide)
- Cyc1 (cytochrome c-1)
- Atp6v0a4 (ATPase, H+ transporting, lysosomal V0 subunit A4)
- Clcn3 (chloride channel, voltage-sensitive 3)
- Atp5po (ATP synthase peripheral stalk subunit OSCP)
- Ndufs4 (NADH:ubiquinone oxidoreductase core subunit S4)
- Slc9a8 (solute carrier family 9 (sodium/hydrogen exchanger), member 8)
- Slc25a13 (solute carrier family 25 (mitochondrial carrier, adenine nucleotide translocator), member 13)
- mt-Co2 (cytochrome c oxidase II, mitochondrial)
- Slc30a3 (solute carrier family 30 (zinc transporter), member 3)
- Ndufa10 (NADH:ubiquinone oxidoreductase subunit A10)
- Slc38a3 (solute carrier family 38, member 3)
- Slc30a8 (solute carrier family 30 (zinc transporter), member 8)
- Cox7a1 (cytochrome c oxidase subunit 7A1)
- Slc9a1 (solute carrier family 9 (sodium/hydrogen exchanger), member 1)
- Atp6v0a1 (ATPase, H+ transporting, lysosomal V0 subunit A1)
- Slc25a3 (solute carrier family 25 (mitochondrial carrier, phosphate carrier), member 3)
- Slc30a9 (solute carrier family 30 (zinc transporter), member 9)
- Slc7a11 (solute carrier family 7 (cationic amino acid transporter, y+ system), member 11)
- Slc9a5 (solute carrier family 9 (sodium/hydrogen exchanger), member 5)
- Slc9a2 (solute carrier family 9 (sodium/hydrogen exchanger), member 2)
- Atp6v1g3 (ATPase, H+ transporting, lysosomal V1 subunit G3)
- Cox5a (cytochrome c oxidase subunit 5A)
- Atp6v0d2 (ATPase, H+ transporting, lysosomal V0 subunit D2)
- Slc9a4 (solute carrier family 9 (sodium/hydrogen exchanger), member 4)
- Otop3 (otopetrin 3)
- Uqcrh (ubiquinol-cytochrome c reductase hinge protein)
- Atp6v1e2 (ATPase, H+ transporting, lysosomal V1 subunit E2)
- Ndufv2 (NADH:ubiquinone oxidoreductase core subunit V2)
- Atp5f1b (ATP synthase F1 subunit beta)
- Atp6v1e1 (ATPase, H+ transporting, lysosomal V1 subunit E1)
- Clcn7 (chloride channel, voltage-sensitive 7)
- Nnt (nicotinamide nucleotide transhydrogenase)
- Ndufs3 (NADH:ubiquinone oxidoreductase core subunit S3)
- Slc9c1 (solute carrier family 9, subfamily C (Na+-transporting carboxylic acid decarboxylase), member 1)
- Atp4b (ATPase, H+/K+ exchanging, beta polypeptide)
- Slc15a1 (solute carrier family 15 (oligopeptide transporter), member 1)
- Tcirg1 (T cell, immune regulator 1, ATPase, H+ transporting, lysosomal V0 protein A3)
- Slc17a5 (solute carrier family 17 (anion/sugar transporter), member 5)
- Slc2a13 (solute carrier family 2 (facilitated glucose transporter), member 13)
- mt-Nd2 (NADH dehydrogenase 2, mitochondrial)
- mt-Nd6 (NADH dehydrogenase 6, mitochondrial)
- Slc9a9 (solute carrier family 9 (sodium/hydrogen exchanger), member 9)
- Ndufs8 (NADH:ubiquinone oxidoreductase core subunit S8)
- Slc36a3 (solute carrier family 36 (proton/amino acid symporter), member 3)
- Ndufb7 (NADH:ubiquinone oxidoreductase subunit B7)
- Slc16a1 (solute carrier family 16 (monocarboxylic acid transporters), member 1)
- Slc9b2 (solute carrier family 9, subfamily B (NHA2, cation proton antiporter 2), member 2)
- Slc17a6 (solute carrier family 17 (sodium-dependent inorganic phosphate cotransporter), member 6)
- Slc38a5 (solute carrier family 38, member 5)
- Slc30a2 (solute carrier family 30 (zinc transporter), member 2)
- Slc18b1 (solute carrier family 18, subfamily B, member 1)
- mt-Co3 (cytochrome c oxidase III, mitochondrial)
- Slc26a11 (solute carrier family 26, member 11)
- Slc18a3 (solute carrier family 18 (vesicular monoamine), member 3)
- Slc45a4 (solute carrier family 45, member 4)
- Atp5mf (ATP synthase membrane subunit f)
- Slc15a2 (solute carrier family 15 (H+/peptide transporter), member 2)
- mt-Nd3 (NADH dehydrogenase 3, mitochondrial)
- mt-Nd4 (NADH dehydrogenase 4, mitochondrial)
- Atp6v1b2 (ATPase, H+ transporting, lysosomal V1 subunit B2)
- Cox4i2 (cytochrome c oxidase subunit 4I2)
- Uqcrfs1 (ubiquinol-cytochrome c reductase, Rieske iron-sulfur polypeptide 1)
- Ctns (cystinosis, nephropathic)
- Atp6v0e2 (ATPase, H+ transporting, lysosomal V0 subunit E2)
- Slc32a1 (solute carrier family 32 (GABA vesicular transporter), member 1)
- Slc47a2 (solute carrier family 47, member 2)
- Chp2 (calcineurin-like EF hand protein 2)
- Letm1 (leucine zipper-EF-hand containing transmembrane protein 1)
- Atp5f1c (ATP synthase F1 subunit gamma)
- Slc11a1 (solute carrier family 11 (proton-coupled divalent metal ion transporters), member 1)
- Otop2 (otopetrin 2)
- mt-Co1 (cytochrome c oxidase I, mitochondrial)
- Slc47a1 (solute carrier family 47, member 1)
- Atp5f1e (ATP synthase F1 subunit epsilon)
- Slc16a3 (solute carrier family 16 (monocarboxylic acid transporters), member 3)
- Asic5 (acid-sensing ion channel family member 5)
- Ghitm (growth hormone inducible transmembrane protein)
- Tmem175 (transmembrane protein 175)
- Slc36a2 (solute carrier family 36 (proton/amino acid symporter), member 2)
- Atp5f1a (ATP synthase F1 subunit alpha)
- Ndufv1 (NADH:ubiquinone oxidoreductase core subunit V1)
- Atp6v1g2 (ATPase, H+ transporting, lysosomal V1 subunit G2)
- Atp4a (ATPase, H+/K+ exchanging, gastric, alpha polypeptide)
- mt-Nd4l (NADH dehydrogenase 4L, mitochondrial)
- Ndufs7 (NADH:ubiquinone oxidoreductase core subunit S7)
- Slc9a6 (solute carrier family 9 (sodium/hydrogen exchanger), member 6)
- Slc9d1 (solute carrier family 9 member D1)
- Ndufa2 (NADH:ubiquinone oxidoreductase subunit A2)
- Slc2a4 (solute carrier family 2 (facilitated glucose transporter), member 4)
- Slc45a3 (solute carrier family 45, member 3)
- mt-Nd5 (NADH dehydrogenase 5, mitochondrial)
- Slc9a3 (solute carrier family 9 (sodium/hydrogen exchanger), member 3)
